Gene list: Bone U2-OS BTO:0001938 TCL BioRep1 heavy
Species: Homo sapiens
Database: Enrichr library ProteomicsDB 2020
Set type: proteins with high abundance in a cell line or tissue by mass spectrometry
Resource: https://www.proteomicsdb.org/

Genes (122):
ADAT1, AHDC1, ARHGAP29, ARHGAP39, ARHGDIA, BARD1, BCOR, BNIP3L, CALB2, CARHSP1, CASZ1, CBFA2T2, CCT6B, CDV3, CHCHD1, CNN1, CRYAB, CSPP1, DHRS2, DPYSL5, EIF1, EIF5A, EPB41L3, EPC1, EVI5,
FAAP100, FBXO11, FCER1G, FKBP7, FLNC, FUS, GLO1, GNA12, GTF2IRD1, H1-0, H1-1, H2AC21, HINT1, HMGN2, HNRNPA1, HNRNPA2B1, HSPB8, IL18, ITGB8, KDM6A, LARP6, LATS1, LMTK2, LYST, MAGEA4,
MAGEB2, MAGEC1, MAGOHB, MANSC1, MCAM, MIF, MYL6, NDEL1, NME1, NME2, NNMT, NUDT1, PALLD, PDLIM4, PFDN1, PFDN4, PFN2, PHF12, PHF21A, PITPNB, PLIN3, PLXNA2, PMM1, POLI, POTEF,
PPIA, PSMB6, PYCR1, RBP1, RCN3, REST, RGL2, RPL10A, RPL13A, RPL17, RPL22, RPL22L1, RPL23A, RPL27, RPL35, RPL7, RPL7A, RPL8, RPLP1, RPS13, RPS14, RPS16, RPS18, RPS21, RPS27L,
RPS29, SENP6, SIK2, SNRPF, SNX14, SPC24, SREBF2, STARD13, STMN1, SUB1, TAF15, TAGLN2, TBX3, TNRC18, TNRC6C, TPCN1, TPM3, TRERF1, TTC21B, UBE2K, USP40, ZBTB2
